# TIGD3 (tigger transposable element derived 3)

Organism: Homo sapiens
Source: ChEA3 tissue library, endocrine glands
Content: genes co-expressed with the factor in samples of this tissue

Co-expressed genes (300):
MCIDAS, RP11-603B24.2, OR7E14P, LZTS1, KIAA1549L, SERBP1, CCDC86, EPOP, CANT1, SPAG1, FOXO3B, RP11-27I1.6, SMC1A, RP13-608F4.5, STEAP3, GLTPD2, RAB15, ALCAM, SCRN1, SLC36A1, TGFBR3L, CRACD, SMKR1, TIGD4, ASIC1,
RP11-435F17.3, PRRC2A, CTPS1, DIAPH1, ARTN, DPY19L2P5, PSMD3, AC129492.1, DND1P1, FTSJ3, NLRP5, SLC71A2, CFAP95, TSSK5P, CDC50A, SLCO4A1, HMCES, FAM27B, PTPN23, TMEM185B, PCDHAC2, FAM120A, RAPGEF5, GNRHR2P1, U2AF2,
HDGF, DMRT2, SIX1, RCAN1, GGN, MAGEE1, GMIP, UPK3A, RP11-73M18.2, RP11-407N17.3, SLC4A2, RAB11FIP5, ARF3, LYPD6B, TM4SF5, GCM2, CD59, RP1-128M12.3, TSLIG3A, MORN5, PARP1, PCDHAC1, KHSRP, CASR, KLF17P2,
FRMPD4, TRPV4, KRT80, S100A11, SYCP2L, IPMK, PKN3, MYO1C, PDZD8, BCAR1, ACSL3, REXO4, SH3KBP1, CD109, LRRC61, GREM2, GPR160, ADAM9, HSPB8, SYT12, RAVER1, PPM1H, VMO1, ACTN4, CD4,
SZRD1, HIRIP3, ZNF598, PTH, EI24, FCF1P2, RFXAP, ENTREP2, OSGIN2, ADAM23, RP11-730A19.9, POU2AF2, TMED10P2, MICALL1, SIRPAP1, SCAF1, RAB6B, TDRKH, EPB41L3, AGPS, CEMIP2, MICOS10-NBL1, PDGFC, DCTN1, TOMM40L,
STT3A, TINF2, PTN, PLA2G4A, RAB35, HSFX1, RP11-187C18.3, LRRC10B, RP11-177C12.1, F12, VARS1, FBP1, PVALB, AC006994.3, CRIM1, NUCB1, CPLANE2, GATA3, SLC39A1, CIZ1, FAM131B, BX842568.2, LRP10, ARHGEF37, HCG4,
PLCB1, RP11-1166P10.1, WNT5B, CTC-281F24.5, CFAP144, ACVR1B, CXCL16, MBP, TEAD2, MCC, WWP1, BX842568.1, EIF2AK1, MTMR1, ZBED10P, SPMIP3, RELB, RAB19, PHC1P1, NUCLEOLIN, LL0XNC01-240C2.1, MAPKAP1, ATP5PBP5, PPME1, FLII,
PMEL, KLHDC7B, ACTR2, LOC102723475, FBLN1, IRX3, GPR88, VDR, ANXA7, ESPN, ZNF575, PAX1, ADGRG2, GLS, THAP4, ZYX, HMGA1P8, CLTRN, SLC16A13, FAM107B, ROR1, GJA3, ESRRG, PLEKHF1, NUCB2,
ZC4H2, TMEM106C, ANKRD52, CSPG5, HNRNPAB, PLCL1, EPHA7, ABCF1, HNF1B, RP11-651K21.1, RELL2, SMARCD1, SCRIB, FASN, NELFB, KIF13B, RNF217, AHCYL1, TBC1D1, GPR39, EEIG1, EMX1, ENPEP, ZBTB12, SLC35A4,
SLC7A7, SNPH, TRAF3, SLC39A8, INPP1, DNMBP, UPF1, AC079325.6, C12orf75, SOWAHD, CAPN2, RAC3, SGK1, ARL6, CH507-210P18.3, PPP6R1, HNRNPD, SIGLEC5, CHRNA4, LSM14B, DCAF12L2, PIEZO1, NFIC, LACC1, KL,
PPM1G, PTBP1, QRFP, NLGN2, CFB, TMEM250, AC013461.1, ABHD8, SLC6A1, EFCAB14, KRT40, FA2H, MARK4, VAMP7, CGN, TATDN2, PIAS3, BSPRY, TGFB1, NOLC1, HCG4P3, PLA1A, NCKIPSD, ZFP91, TNFRSF18,
UBE2FP1, PAK2, KREMEN2, IRAK1, PSMD2, PTDSS1, GAS2L1, FOXL2, GCNT1, ARHGDIA, SREBF2, MYO5A, CTD-2135J3.4, MAFB, TMEM61, GAREM2, SMG5, ERP29, POGLUT3, KCNJ4, SPR, HMGXB3, TOR4A, ABCG4, SLC7A8
